ZNF160 (zinc finger protein 160)
Homo sapiens, ChEA3 tissue library, fibroblast

Content: genes co-expressed with the factor in samples of this tissue

Co-expressed genes (300):
SNRPEP7, HMGB1P46, AC000041.8, AC108059.2, GNL2P1, SEPTIN10P1, RP11-23J9.6, COX20P2, AC090286.2, RPS15AP38, ECEL1P2, LRRC37A7P, HMGN2P23, RP11-377K22.2, OR6K1P, BOLA1, AC091304.1, CTD-2031P19.4, RPL41P5, RP11-536P16.2, RP11-283C24.2, CEP295NL, USP34, LIPA, NBPF9,
HERC2P7, PPP1R3D, EFCAB14P1, THAP7, KRT18P24, AC007365.4, RFX1, SYCE1, MCCC1, COX7B2, BTBD7, DDX20, TMPRSS7, DDX59, EP400, AC013399.3, RP11-419L20.2, RP11-334A14.2, KPNA4, AC068657.2, RAD21, GAPDHP66, RP5-1009N12.1, AC012493.1, GUSBP3,
CHD9, IRF5, TMCO2, CLEC1A, EEA1, RGPD8, APIP, RP11-321C24.4, DHX8, CH17-184J24.1, AP001052.1, PDP2, RP13-198D9.4, PMCHL2, C10orf143, RP5-961K14.2, PCDHB11, SNF8, SETP3, RP11-124L9.1, SULT1C4, KMT5C, RP11-326C3.16, RTL1, CTD-2666L21.3,
RP11-515E23.1, RP11-570L14.1, INPP5B, RPSAP26, TMCC3, DCP2, RP11-134E15.2, VEPH1, HEATR6, NUBPL, RP3-370M22.8, AC073072.1, NRBF2P4, CIB2, BOLA2P2, MGA, TTLL2, GOLGB1, KAT7, ZBTB25, RP3-476K8.4, RP3-347M6.2, DNLZ, RPL12P11, NFKBIB,
IFI27L2, HTR1D, CCDC171, ZNF556, IRGQ, SAXO5, CCDC71, IL17RD, TMEM210, ARID2, TPRXL, RP3-468K18.5, CYP2B7P, PGPEP1, ZNF182, ANKZF1, COL20A1, SLC14A2, ZBTB3, TMEM120B, MORC3, HTATSF1, ZNF264, RP11-34P1.2, LRIG2,
SUPT20H, HRG, RPL12P2, CHD6, SLC16A10, ZNF8, HMGN2P4, RPH3A, DST, KIF19, RP11-99A14.1, TRIP11, AC005786.3, RP11-244E17.1, ZNF587, SLC22A9, ERCC5, ZNF224, ATM, RP11-132G19.3, AGO3, PRDM16, JMJD1C, GFI1B, H2BP1,
SLC5A6, PRR14L, H4C5, INGX, SEC13, ZCCHC4, BMS1P19, PXT1, MYSM1, RP11-624L12.1, PRR3, MAST1, FAM110C, RP11-492D6.3, CRACR2A, ETF1P3, CYP2A13, PTPN2, H4C16, SSTR2, B3GALT2, KRTAP15-1, RP11-431K24.2, ANKRD33, ZNF681,
ZNF417, AC005300.5, YEATS2, RP11-1174L13.2, BAZ2B, ATP5PD, RBM39, RABGGTB, ZMYM2, LRTM1, ZBTB37, CDC5L, HEMK1, COQ7, ZBTB49, RP11-383G10.3, FRG1KP, SH3BP4, RP11-174N3.4, RP11-248J23.5, LUC7L3, ZNF813, PRB1, CDC42P1, OGT,
STAG3L5P, ZNF483, ATCAY, NSD3, CLEC4M, MPHOSPH8, TAOK1, ZNF750, DDX19A, FRG1HP, IL6STP1, RP11-351I21.6, MYO1H, TFDP2, DBP, ZNF121, ZNF655, NIT2, SECISBP2, RBM33, PIKFYVE, ZNF3, BRWD1, PPM1K, ZSCAN2,
RP11-10O17.1, TAF1D, KCNA7, CATSPERG, ZNF844, SHH, DMBX1, DRC12, CELA2A, SLC39A10, CLMN, MROH7-TTC4, RP11-167N24.3, ELP3, MDM4, BICDL1, CYP2D6, EIF4A2, SMAD2, RGPD5, KDM5B, VDAC1P11, AC007041.2, CFAP221, TOPORS,
LRRC10, ZNF91, GINS2, ATP8B5P, MCF2L2, FLG2, RP11-700P18.1, ODCP, SLMAP, RPS6KA5, PHF3, SKIC3, METTL2B, CD84, CUX1, KLRD1, FKBP9P1, H2AC21, PRP4K, H4C8, PDK1, RUNDC1, NOL9, FXR1, SBNO1,
NSRP1P1, TSPAN10, EFCAB12, BPTF, SMG1P1, RABEP1, MAPKBP1, LRAT, H2AC15, RSRP1, H4C11, MBTD1, ZNF445, SF3B1, SBF2, ZNF462, BRWD3, RCSD1, SHROOM4, SLF2, ATXN3, SACK1F, H2BC15, ZNF329, ATXN2
